Organism: Danio rerio
Source: Alliance of Genome Resources disease annotations
Evidence codes: IEA electronic annotation

Associated genes (1):
- nop10 (NOP10 ribonucleoprotein homolog (yeast)): implicated via orthology, IEA based on NOP10 (Hsa)

Disease: autosomal recessive dyskeratosis congenita 1
A dyskeratosis congenita that has material basis in an autosomal recessive mutation of the NOLA3 gene on chromosome 15q14.
Identifier: DOID:0070015
Synonyms: DKCB1
Parent terms: is a Autosomal Recessive Dyskeratosis Congenita
